Gene list: LINC01647
Species: Homo sapiens
Database: Enrichr library lncHUB lncRNA Co-Expression
Set type: genes whose expression correlates most with the named gene across public RNA-seq samples
Resource: https://amp.pharm.mssm.edu/lnchub/

Genes (100):
- HGSNAT (heparan-alpha-glucosaminide N-acetyltransferase)
- MAPKBP1 (mitogen-activated protein kinase binding protein 1)
- COL21A1 (collagen type XXI alpha 1 chain)
- TNFAIP3 (TNF alpha induced protein 3)
- ZSCAN5A (zinc finger and SCAN domain containing 5A)
- TBC1D28 (TBC1 domain family member 28)
- TYK2 (tyrosine kinase 2)
- PMAIP1 (phorbol-12-myristate-13-acetate-induced protein 1)
- SCML2 (Scm polycomb group protein like 2)
- KRT5 (keratin 5)
- IL17REL (interleukin 17 receptor E like)
- NECTIN1 (nectin cell adhesion molecule 1)
- MARK1 (microtubule affinity regulating kinase 1)
- KREMEN2 (kringle containing transmembrane protein 2)
- P3H2 (prolyl 3-hydroxylase 2)
- HMSD (histocompatibility minor serpin domain containing)
- KAT6A (lysine acetyltransferase 6A)
- ICAM5 (intercellular adhesion molecule 5)
- ULBP2 (UL16 binding protein 2)
- GJB3 (gap junction protein beta 3)
- AP3M2 (adaptor related protein complex 3 subunit mu 2)
- RNF19B (ring finger protein 19B)
- NDRG1 (N-myc downstream regulated 1)
- POLB (DNA polymerase beta)
- GINS4 (GINS complex subunit 4)
- NPPC (natriuretic peptide C)
- PSMA4 (proteasome 20S subunit alpha 4)
- AMTN (amelotin)
- TSPEAR (thrombospondin type laminin G domain and EAR repeats)
- ADAMTS17 (ADAM metallopeptidase with thrombospondin type 1 motif 17)
- ANK1 (ankyrin 1)
- NTMT2 (N-terminal Xaa-Pro-Lys N-methyltransferase 2)
- CSAG3 (CSAG family member 3)
- IKBKB (inhibitor of nuclear factor kappa B kinase subunit beta)
- EDARADD (EDAR associated via death domain)
- POU3F1 (POU class 3 homeobox 1)
- WNT2 (Wnt family member 2)
- OR10AG1 (olfactory receptor family 10 subfamily AG member 1)
- NLRP4 (NLR family pyrin domain containing 4)
- DRC9 (dynein regulatory complex subunit 9)
- RNF170 (ring finger protein 170)
- SLC2A1 (solute carrier family 2 member 1)
- LAMA3 (laminin subunit alpha 3)
- SH3PXD2A (SH3 and PX domains 2A)
- GJB5 (gap junction protein beta 5)
- PLAT (plasminogen activator, tissue type)
- NPL (N-acetylneuraminate pyruvate lyase)
- EDDM13 (epididymal protein 13)
- ZBTB8B (zinc finger and BTB domain containing 8B)
- GARIN5B (golgi associated RAB2 interactor family member 5B)
- GOLGA7 (golgin A7)
- HYOU1 (hypoxia up-regulated 1)
- COL7A1 (collagen type VII alpha 1 chain)
- OR2J3 (olfactory receptor family 2 subfamily J member 3)
- CCDC177 (coiled-coil domain containing 177)
- TP73 (tumor protein p73)
- ASZ1 (ankyrin repeat, SAM and basic leucine zipper domain containing 1)
- GPAT4 (glycerol-3-phosphate acyltransferase 4)
- ICAM4 (intercellular adhesion molecule 4 (Landsteiner-Wiener blood group))
- ANKRD34C (ankyrin repeat domain 34C)
- CEP19 (centrosomal protein 19)
- GALNT2 (polypeptide N-acetylgalactosaminyltransferase 2)
- CHRNA6 (cholinergic receptor nicotinic alpha 6 subunit)
- GCSAM (germinal center associated signaling and motility)
- CIP2A (cellular inhibitor of PP2A)
- THAP1 (THAP domain containing 1)
- C12orf56 (chromosome 12 open reading frame 56)
- ACAP2 (ArfGAP with coiled-coil, ankyrin repeat and PH domains 2)
- DOC2B (double C2 domain beta)
- TGIF2LX (TGFB induced factor homeobox 2 like X-linked)
- VDAC3 (voltage dependent anion channel 3)
- MMP10 (matrix metallopeptidase 10)
- VRK2 (VRK serine/threonine kinase 2)
- POGLUT1 (protein O-glucosyltransferase 1)
- CNGB3 (cyclic nucleotide gated channel subunit beta 3)
- MACO1 (macoilin 1)
- RCC2 (regulator of chromosome condensation 2)
- ICAM1 (intercellular adhesion molecule 1)
- PPP4R4 (protein phosphatase 4 regulatory subunit 4)
- LAMC2 (laminin subunit gamma 2)
- CSAG2 (CSAG family member 2)
- FNTA (farnesyltransferase, CAAX box, subunit alpha)
- ICOSLG (inducible T cell costimulator ligand)
- COX6B2 (cytochrome c oxidase subunit 6B2)
- COLQ (collagen like tail subunit of asymmetric acetylcholinesterase)
- SMIM19 (small integral membrane protein 19)
- RUVBL1 (RuvB like AAA ATPase 1)
- SLC4A11 (solute carrier family 4 member 11)
- DCC (DCC netrin 1 receptor)
- ZP4 (zona pellucida glycoprotein 4)
- WNT10A (Wnt family member 10A)
- VASH2 (vasohibin 2)
- TNFRSF4 (TNF receptor superfamily member 4)
- GJB4 (gap junction protein beta 4)
- POMK (protein O-mannose kinase)
- CCNF (cyclin F)
- PLXNA1 (plexin A1)
- MAGEA11 (MAGE family member A11)
- SERTAD2 (SERTA domain containing 2)
- CXCL13 (C-X-C motif chemokine ligand 13)
